Transcription factor: SP9 (Sp9 transcription factor)
Species: Homo sapiens
Database: ChEA3 tissue library, heart
Content: genes co-expressed with the factor in samples of this tissue

Co-expressed genes (300):
RHOXF1P2, UBBP3, MAGEA6, KRT8P30, ZNF705D, RP4-595K12.2, AC079305.5, RP11-555K12.2, RPLP0P11, RP11-298C3.2, RP5-1132H15.2, WFDC5, RP1-253B10.1, RP11-168P6.2, AC092933.3, RP11-669B18.1, RANP5, HMGB3P5, TUBB8P6, SPANXD, H2BW1, EIF1P4, SNRPGP8, CST5, SPMIP9,
DNM1P24, BNIP3P18, CTD-2151L9.2, PRSS3P5, KRT17P6, GPR149, SAR1AP1, RP11-467N20.7, OR7E24, PPATP2, SKA2P1, MAGEB2, RPS15AP3, CTD-2651C21.3, PGAM1P12, RP11-68D16.2, RPSAP57, RP4-799G3.1, RPLP2P1, C1DP2, RPL35AP33, CACNG5, RP11-333A23.1, MRPL35P4, RBMXP1,
PRSS41, OR8G5, FAM90A3, HS3ST6, TAAR3P, AC013404.1, RP11-98L5.4, AC004129.9, RP11-272G22.2, RP11-415I12.1, PRSS29P, EEF1A1P41, AC004920.2, SEPTIN14P1, BASP1P1, RP11-398J16.1, ARL6IP1P1, LA16C-60G3.7, KRT18P36, CTC-518B2.8, OR8B6P, HNRNPA1P74, AC092580.1, RP11-314A15.2, RP1-37N7.5,
RAX, SPMIP7, RP11-65B23.3, PRDM13, SETP7, UBE2CP4, OR5H8, RP11-1223D19.6, BCRP9, SUMO1P1, MTCYBP24, RPL31P1, RP11-313E19.1, CYCSP48, NF1P7, RP11-393K19.1, TRIM49C, RP11-575M4.1, TUBB4BP3, RPL23P11, CTD-2571E19.3, EQTN, RP11-358N4.3, H3P12, SPATA31A6,
CHCHD2P7, RP11-30K9.7, RP11-536C10.1, RPS2P2, RP1-161C16.1, RPL7P29, ARL2BPP2, RPS24P6, KRTAP5-6, TUBB4BP7, MTND5P21, RP11-521D12.4, RP11-640N20.9, MAGEB16, FCF1P6, RP11-29O6.2, NIP7P2, SERBP1P4, RP11-158N24.1, PRELID3BP1, RP11-152C15.1, RP11-361A23.2, XXBAC-B476C20.10, RP11-369J21.11, TRAV18,
HELT, AC108059.2, OR7E5P, RP11-815J4.5, RP11-131O15.2, FGF3, CTA-714B7.4, RP11-344L21.1, GALP, OR5H5P, RP11-810H18.1, EIF4BP1, POTEA, KRT8P2, NPM1P45, KRT18P66, EVPLL, PPIAP24, AC104308.2, PCMTD1P3, LCE1C, OR5J2, AC006335.6, HMGN2P39, HMGA1P7,
RP11-164C12.1, RPL23AP73, RPSAP60, KRT18P45, RP11-136I14.3, OR4B1, RP4-654H19.2, CARS1P1, RP11-184C23.1, TMSB10P2, RP11-312A15.3, RP11-804M7.2, DEFT1P, RP11-112N19.2, GSC2, HNRNPA1P58, RP4-736I12.1, RP11-642E20.5, ALG1L3P, MARK2P14, RP1-225L15.1, MRGPRG, SPANXC, PPP1R2P5, ATP5MC1P7,
RP1-73A14.1, TTLL8, LCE2B, KPLCE, OR10J5, RP11-63K6.4, AHCYP7, OR7E43P, KRT18P50, RPS8P6, CLPSL1, LCE1D, PRPF38AP1, KRT8P19, RP11-143N13.4, IL36A, RP11-659G9.1, ATF1P1, SIGLEC20P, RAD23BP2, HLA-DPA3, RP11-616M22.9, HNRNPCL3, RP11-265G8.3, HOXA10-HOXA9,
RPS20P1, RP11-120J4.1, CTD-2282P23.1, RP11-757H14.2, RP11-569G9.7, HSBP1P2, MPTX1, GPR139, KRTAP4-6, RP11-758G22.1, RP11-489M13.3, AMELY, ATP5MC1P6, SPAG11A, RP11-302F12.1, KRT18P43, BAGE5, RP11-967K21.2, RP1-85D24.2, RIOK3P1, KRT8P6, SPATA31A1, RP11-325O24.1, OR5K4, HNRNPA1P18,
CKS1BP5, BTF3P15, CICP1, POLD2P1, TRBJ2-6, TMBIM7P, RPL37P3, RP11-467I20.3, RBMY1HP, AP000351.13, CTB-60B18.17, RPL18P11, CST13P, RP1-59B16.1, COX20P2, OR5G5P, EIF4EP5, LHX3, HMGB3P11, KRTAP3-2, RP13-539F13.2, NUS1P4, NCR2, POU5F1P2, SIGLEC30P,
RP11-708H21.1, RPS10P21, ACTR3P3, RP11-536C10.11, RP11-807H22.5, CTD-3214H19.12, OR5H3P, RPL12P23, KRTAP17-1, MICOS10P2, RP11-40H20.5, FARSBP1, RP11-322A17.1, AL591704.7, RP11-57G10.1, VTI1BP3, AHCYP3, SNRPCP15, AC009414.1, AC010095.6, RP4-590F24.1, LIPK, RP11-305F5.2, GAGE12E, RP11-430C1.2,
PABPC1P10, KRT18P35, TRBJ2-2, CTD-2651B20.2, UBE2WP1, RP11-478H13.4, CCDC182, RP5-884M20.4, HPRT1P3, PFN3, OR52A4P, PIN1P1, BLOC1S2P1, RPL21P126, HOXD12, GAPDHP26, ASS1P9, NRBF2P3, RP11-713C19.1, RPL23AP94, KRT18P68, COPS5P1, MTCO3P27, AC012671.2, VTA1P2
